Disease: psoriasis 1
Species: Mus musculus
Database: Alliance of Genome Resources disease annotations
Description: A psoriasis that has material basis in variation in the HLA-C gene on chromosome 6p21.33.
Identifier: DOID:0111286
Synonyms: PSORIASIS 1, SUSCEPTIBILITY TO; Psoriasis Susceptibility 1; PSORS1
Parent terms: is a psoriasis
Evidence codes: IEA electronic annotation

Associated genes (16):
- H2-K1 (histocompatibility 2, K1, K region): implicated via orthology, IEA based on HLA-C (Hsa)
- H2-M10.1 (histocompatibility 2, M region locus 10.1): implicated via orthology, IEA based on HLA-C (Hsa)
- H2-M3 (histocompatibility 2, M region locus 3): implicated via orthology, IEA based on HLA-C (Hsa)
- H2-Q4 (histocompatibility 2, Q region locus 4): implicated via orthology, IEA based on HLA-C (Hsa)
- H2-M10.4 (histocompatibility 2, M region locus 10.4): implicated via orthology, IEA based on HLA-C (Hsa)
- H2-Q7 (histocompatibility 2, Q region locus 7): implicated via orthology, IEA based on HLA-C (Hsa)
- H2-Q2 (histocompatibility 2, Q region locus 2): implicated via orthology, IEA based on HLA-C (Hsa)
- H2-T23 (histocompatibility 2, T region locus 23): implicated via orthology, IEA based on HLA-C (Hsa)
- H2-D1 (histocompatibility 2, D region locus 1): implicated via orthology, IEA based on HLA-C (Hsa)
- H2-Q10 (histocompatibility 2, Q region locus 10): implicated via orthology, IEA based on HLA-C (Hsa)
- H2-M10.2 (histocompatibility 2, M region locus 10.2): implicated via orthology, IEA based on HLA-C (Hsa)
- H2-M2 (histocompatibility 2, M region locus 2): implicated via orthology, IEA based on HLA-C (Hsa)
- H2-Q6 (histocompatibility 2, Q region locus 6): implicated via orthology, IEA based on HLA-C (Hsa)
- H2-Q1 (histocompatibility 2, Q region locus 1): implicated via orthology, IEA based on HLA-C (Hsa)
- H2-L (histocompatibility 2, D region locus L): implicated via orthology, IEA based on HLA-C (Hsa)
- H2-Q8 (histocompatibility 2, Q region locus 8): implicated via orthology, IEA based on HLA-C (Hsa)
